Gene list: Mitotic Anaphase R-HSA-68882
Species: Homo sapiens
Database: Enrichr library Reactome 2022
Set type: genes taking part in a curated pathway
Resource: https://reactome.org/download-data

Genes (232):
B9D2, SPC24, CHMP4C, CENPM, PSME3, CENPI, PSMC5, LMNA, CHMP6, SMC1A, CDC27, CDC23, PSMD10, ANAPC7, SKA1, CENPS-CORT, PAFAH1B1, CENPK, PSMD5, ZWINT, ANAPC10, NUP54, PSMD7, TUBA1A, TUBB3,
TUBA1B, NUP58, VRK2, PSMD4, PTTG1, CHMP2B, CENPP, TUBA1C, SIRT2, CENPQ, SGO1, KIF2C, MIS12, POM121, RANBP2, NUP188, TUBB2B, PSMD2, IST1, RANGAP1, TUBA3C, RAN, PSMB6, PSMC2, PSMB4,
PSMD11, UBE2C, NUP155, RCC2, PLK1, TUBA3D, PSMD14, CDC20, SMC3, ESPL1, BANF1, WAPL, PSMD8, KPNB1, PSMC1, PPP2R2A, CENPA, VRK1, NUP37, XPO1, PSMD6, PPP2CA, PSMA5, PPP2R5A, UBE2E1,
PSMD9, SPC25, DYNC1I1, LEMD2, DSN1, ERCC6L, TUBB8B, DYNC1H1, RPS27A, NUP35, PSMA1, KNTC1, KNL1, PSMB9, PSMB8, TUBB4A, NUP205, SPDL1, NUP107, TUBA8, INCENP, SGO2, PSMF1, CENPF, PSMA2,
NUDC, PSMA4, CC2D1B, KANSL1, CCNB2, CDK1, NDE1, SUMO1, CHMP7, CDCA5, PSMB3, RCC1, SEM1, UBE2S, BUB3, CHMP2A, ANKLE2, DYNC1I2, CENPH, TMPO, PDS5A, PPP2R5C, BUB1, PSME1, ANAPC5,
CENPU, CHMP4B, TUBB4B, TAOK1, NDC80, PSMB1, PMF1-BGLAP, SEC13, CLASP1, PSMD12, CDC16, TUBB, KIF18A, PPP2CB, NUP62, ANAPC2, MAPRE1, UBC, PSMB11, CCNB1, NUP93, PDS5B, BUB1B, PSME4, UBE2D1,
NUP160, CDCA8, MAD2L1, ANAPC15, NDC1, UBB, LBR, KIF2A, PPP2R5B, SKA2, CENPL, PSMA6, LEMD3, PPP2R5D, PMEPA1, PPP2R1B, CLASP2, ITGB3BP, ANAPC1, NUP43, TUBA4A, TUBB2A, SPAST, STAG2, ANAPC4,
ANAPC16, TUBAL3, PSMD3, NDEL1, NUP85, PSMB5, PSMD13, NUP98, PSMA7, DYNLL1, PSMB7, NUF2, NUP133, CENPN, TUBA4B, EMD, PSMA8, UBA52, AHCTF1, CENPE, HDAC8, DYNC1LI2, PSMC4, CLIP1, PSMB2,
AURKB, RPS27, RAD21, TUBB6, CENPT, CDC26, UBE2I, VPS4A, PSMA3, LMNB1, KIF2B, PPP1CC, BIRC5, PSMB10, PSMC3, DYNLL2, ZWILCH, CENPO, TNPO1, TUBA3E, PSMC6, MAD1L1, PPP2R1A, TUBB8, ANAPC11,
SEH1L, DYNC1LI1, PPP2R5E, PSME2, ZW10, RNF103-CHMP3, CKAP5
